Relations of Homo sapiens CDKN2A in MSigDB transcription factor motif sets, through Pathway Commons

CDKN2A has its expression controlled by ELF1; IRF1; MEF2A; SPI1.